Organism: Homo sapiens
Source: Harmonizome dataset GO Biological Process Annotations
Set type: biological process
Association: gene-biological process associations from curated gene annotations
Measurement: association by literature curation

Genes (27):
GAS6, FOXP3, INHBA, RARA, IL20RB, PGLYRP1, TNFSF4, IL36RN, INHA, NOD2, AXL, CD276, SCGB1A1, PGLYRP4, C1QBP, IL10, PRNP, IL33R, PGLYRP3, IL33, PDCD1LG2, LILRB1, TLR4, XCL1, PGLYRP2,
CD274, GATA3

Set: negative regulation of interferon-gamma production
Any process that stops, prevents, or reduces the frequency, rate, or extent of interferon-gamma production. Interferon-gamma is also known as type II interferon. (Gene Ontology, GO_0032689)
Link: http://amigo.geneontology.org/amigo/term/GO:0032689
